Organism: Mus musculus
Source: miEAA, miRWalk GO mature

microRNAs (5):
- mmu-miR-466h-5p
- mmu-miR-326-3p
- mmu-miR-125b-5p
- mmu-miR-471-5p
- mmu-miR-324-5p

microRNA set: GO0048846 axon extension involved in axon guidance
